Gene set: PMC4161863-12885 2014 Article 4814.pdf-4-CDK6 CDK6
Species: Homo sapiens
Database: Enrichr library Rummagene kinases
Study: PMC4161863
Set type: gene sets mined from supplementary tables of open-access papers
Resource: https://rummagene.com/

Genes (12):
CDK6, LCK, PTPRC, PRKCB, ICOS, IL2RG, IL7R, VEGFA, RXRA, E2F1, TGFB2, E2F2
